Organism: Mus musculus
Source: Gene Ontology annotations
Aspect: biological process
Evidence codes: IBA biological aspect of ancestor; IEA electronic annotation; ISO sequence orthology; ISS sequence or structural similarity

Genes annotated directly (3):
- Nsun2 (NOL1/NOP2/Sun domain family member 2): involved in, IBA
- Nsun3 (NOL1/NOP2/Sun domain family member 3): involved in, ISS; IBA; IEA; ISO
- Nsun4 (NOL1/NOP2/Sun domain family, member 4): involved in, IBA

GO term: tRNA wobble base cytosine methylation
The process in which the base of cytosine at position 34 in the anticodon of a tRNA is post-transcriptionally methylated at the C5 position.
Identifier: GO:0002127
Synonyms: wobble position m5C biosynthesis
Parent terms: is a tRNA wobble cytosine modification; is a tRNA C5-cytosine methylation
